Organism: Homo sapiens
Source: miEAA, miRPathDB GO Biological process mature

microRNAs (24):
- hsa-miR-135b-5p
- hsa-miR-4428
- hsa-miR-34c-5p
- hsa-miR-452-5p
- hsa-miR-22-3p
- hsa-miR-203a-3p
- hsa-miR-144-3p
- hsa-miR-199a-5p
- hsa-miR-146a-5p
- hsa-miR-18a-5p
- hsa-miR-101-3p
- hsa-miR-200a-3p
- hsa-miR-200b-3p
- hsa-miR-223-3p
- hsa-miR-200c-3p
- hsa-miR-130a-3p
- hsa-miR-205-5p
- hsa-miR-6740-5p
- hsa-miR-128-1-5p
- hsa-miR-4467
- hsa-miR-31-5p
- hsa-miR-300
- hsa-miR-219a-5p
- hsa-miR-196b-5p

microRNA set: pattern specification process
